NRF1
Homo sapiens, Harmonizome dataset JASPAR Predicted Transcription Factor Targets

nuclear respiratory factor 1. This gene encodes a protein that homodimerizes and functions as a transcription factor which activates the expression of some key metabolic genes regulating cellular growth and nuclear genes required for respiration, heme biosynthesis, and mitochondrial DNA transcription and replication. The protein has also been associated with the regulation of neurite outgrowth. Alternative splicing results in multiple transcript variants. Confusion has occurred in bibliographic databases due to the shared symbol of NRF1 for this gene and for "nuclear factor (erythroid-derived 2)-like 1" which has an official symbol of NFE2L1. [provided by RefSeq, May 2014] (NCBI Entrez Gene Database, 4899)

Link: http://www.ncbi.nlm.nih.gov/gene/4899
Set type: transcription factor
Association: target gene-transcription factor associations predicted using known transcription factor binding site motifs
Measurement: association by computational motif search

Genes (1353):
ZNF800, ZNF236, ZNF331, ADCY1, NGFR, EZH2, DNAJC25, ANLN, KBTBD2, CTDNEP1, PPP1R12A, NOMO1, SRCAP, ZNF566, UBE3D, C8orf44, TEX28, OSR1, PHACTR4, PARD6B, STARD10, MTCH2, PFKFB3, IRF2BPL, HP1BP3,
ZNF674, ESR2, ZNF554, LDHA, FOXN4, PCGF3, CD7, MAD2L1, ZNF248, SRPK2, PPME1, WDR20, ZNF471, TCAIM, C2orf15, VENTX, MOCS2, NOL7, CNTLN, FNBP4, BAG1, RBPJ, GEN1, KCNQ1, TRAPPC3,
KNL1, VPS16, TMEM161B, MITD1, EMC6, ECI2, PMM2, POLH, P4HA1, LRRC56, METAP1D, GTF2F2, SLX4, PKD1, CLPTM1L, NAT9, NDUFA3, PDCD2L, ZNF3, LAMTOR3, RSPO4, CKLF, TTC3, CHD3, KAZALD1,
SLC25A3, RASA1, COPB2, IDI1, ZNF576, CDK1, NICOL1, SBF1, APC, UNG, SPRTN, GET1, KCTD13, TIGAR, MT1A, PDZD4, ZNF565, ZNF322, SPG7, TMEM237, SF3A2, RPS5, TMEM38B, LAP3, CARNMT1,
CTAG1B, EED, CCT3, CXorf38, PHF6, PAGE2, NTPCR, KIF3A, TMTC1, BSG, NALF2, RABL6, RBBP7, TSSK3, PALM2AKAP2, FHIT, WIPI2, POLR2J3, NSD1, KATNIP, SEC14L5, WDR18, ATP6V0D1, ZBTB43, EPHA5,
APBB3, MAML3, PPP6R1, THAP11, PLEKHB1, SEC14L1, FAM167A, ROPN1L, SEC16A, COMMD8, ZFP82, POU2F1, FXR2, TOLLIP, HTATSF1, CLTCL1, SAMD10, FAM216A, SP8, CHMP2B, CASTOR3P, WDR5B, CBFA2T3, MAD1L1, TIA1,
NECTIN1, ENDOG, FAM120B, PPP1R11, RNF123, EIF4G1, ALG11, DEMA1, OSCAR, WDR87, B3GALT6, SLTM, PNMA8B, DDX42, SUFU, DGKQ, CARF, TMEM250, MAPK8IP3, EIF2S1, ZNF347, PTHLH, PIGP, APBB2, SHLD2,
MRPL17, WAC, HOOK3, CNTROB, CRIPT, NPNT, HSP90AA1, MEF2A, NUDT11, NUP214, CNOT1, FADS2, UBQLN1, C8orf48, SPESP1, ZNF256, TMEM135, RBMX2, MCM2, STRAP, SPIN1, STX12, LIAT1, CABIN1, NDUFS6,
HRAS, KIF2A, POLR3B, SRSF10, CSNK1A1, MAEL, AP1S1, CYB561D2, ERCC6L, AATF, TUBGCP3, SIKE1, GMNN, PRELID3B, BICD2, BRD3, MAST2, PFN4, ERG28, ATP5F1D, TBC1D25, GTF2I, ARPC2, C19orf47, POLR2J,
MEX3C, MAGED1, MYO9B, CDCA4, HCFC1, MEAF6, GPR37, CLOCK, NOA1, HSF4, ATP6V1D, SCO2, LRRC42, HERC4, MCM4, LIPA, ISOC1, RBSN, FMR1, CPTP, SLC2A6, CDNF, PPP1R26, RHOXF2B, ZC2HC1C,
DOP1A, RPRD2, OTUD5, SLC35G1, U2AF1L4, C22orf23, CEP41, TRAPPC1, OTUD3, DNAI1, SLC35E3, NCAPH, ZNF580, ARMC3, DTL, OGA, EGLN2, ZFAND2A, MROH1, RTN3, UBE2D3, C2CD4C, PGS1, MDH1B, SPATA22,
RBM17, MINK1, POTED, RIPK2, DHDDS, GPR148, DKC1, EXOSC10, POU4F2, ARHGDIA, C21orf58, GAK, HDAC4, PTGR3, PRKCH, CANT1, ACTR1A, ATAD3A, CTAG1A, OARD1, SLC68A1, PAGE5, GPATCH11, DENND5A, SLC16A1,
TEF, ZMYND12, NPAT, KIAA0513, CGREF1, HSPD1, FIZ1, PGAP1, ZWINT, XRCC2, ZNF624, SGCB, CNIH1, MORC3, ELP5, TMEM143, ADRA2C, ABCA3, SLC30A4, CMTR2, DHX8, RPL13A, PUSL1, FASTKD2, KCNH5,
PXDN, EEF1D, SIN3B, ASZ1, ZFTA, ARHGAP42, ZBTB4, PIP5K1A, NELFCD, EXOC8, ANAPC2, MAP2K2, FAM9A, ZNF182, ZNRF1, EHMT1, VAPB, FMC1, ZNF438, ZFAND3, LRPAP1, SNRPN, PABPC1, CENPF, RPP38-DT,
MORN5, MVD, UTP20, FKBP2, RETREG2, TTYH2, RANBP3, ZBED8, CBX2, CPLX1, SF1, CHRDL2, DUSP22, THAP5, CSTF1, VPS13C, MIPOL1, AURKA, DNAJC11, PKMYT1, NOX5, CHMP2A, SPART, CCNB1, POTEM,
DNAJA3, NFYA, MAGIX, LIG4, CDC42BPB, INTS2, UBXN7, SPECC1L, MRPS18C, RETREG3, NCOA4, SPTY2D1, ZNF559, ANKRD11, MEPCE, POP4, FBXW5, GNPTAB, PTK2, HACL2, ALOX12, PPP5C, EIF3E, ARRDC3, CCDC87,
G3BP2, BNIP3, SMARCC1, EML4, ARHGEF35, KCNA4, ABHD5, RNF40, TMEM63B, UXS1, RAB10, SERF1B, AMER1, MBD3, ESCO1, ZC3H18, SAP30, LRRC14, ABI1, PIAS4, TSHZ1, SLC35D1, DPY19L3, SDF4, PITPNC1,
MAP1LC3B, SIX5, PDE4C, SETBP1, TMED4, FZR1, PSENEN, AFTPH, PIH1D1, PDCD6IP, CCHCR1, ACOT13, SLC35A4, DESI1, MRPS12, RGL1, RAB35, WDR44, BLOC1S4, POM121, FGFR1OP2, STAG1, SPTBN4, TMX3, HBS1L,
SMARCD3, MAGI1, PHF23, NDUFA13, NOMO3, HSPA4L, AKT2, C1R, PSD, MOB3A, ZNF667, ARAF, MGAT3, POLR2B, ZNF569, UROS, RAB1B, ACHE, SAFB2, HCN1, ZFP30, ZNF454, RNH1, ILF3, EIF1AD,
H2AC25, TSPAN7, IFNAR1, CBX5, ANKRD26, PFN1, COP1, SPC24, ZCCHC7, TPPP3, SQLE, DYNC1H1, KIFC2, MRGBP, TMEM266, SUV39H2, CBLN1, POLA1, TCF25, ARF1, MORF4L1, ABHD18, FOXL2NB, GOLGA1, PAGR1,
SUN1, ZNF644, ATG4B, PITHD1, RGS19, USP14, RDM1, HS6ST3, PALS1, SERAC1, HMGN1, BRK1, NADSYN1, GTPBP10, TUBGCP4, FANCA, PLCG1, CIC, LSM7, RALGAPB, CEMP1, H2AC8, KLHL22, ZGRF1, IZUMO4,
DUSP6, TRIM59, APEX2, ITM2C, NADK, SCNN1B, INSL6, VAPA, BHMT2, IRF6, ACTA1, DYNLT2B, TMEM51, METTL23, CCDC171, CATSPERE, ZBTB49, ESRP2, PPA1, PCLO, SPICE1, RSRP1, MAMSTR, VGF, DPY30,
HAPSTR1, KLHL17, MCRIP1, ALG8, LRFN2, RABGGTA, GDPD1, KDM2A, ZNF12, SIAH1, POLA2, TRAF3, PCNA, VPS35, CTNNBIP1, ALAS1, EBF3, MED28, ATP2C1, RNF38, DVL1, TMEM91, MBD1, CNP, NAA38,
MPC2, CD47, PAICS, MACROD2, TRIM46, RPLP1, SLC37A4, IPMK, IAH1, DNAJC25-GNG10, C2CD3, ATP11A, DNAJB9, USF2, NEIL2, PGAM1, ZNF583, PNRC1, ZNF546, ATPSCKMT, RNF39, IFT25, SCAMP2, GATD1, MED25,
MRNIP, CALY, LTBP2, CKLF-CMTM1, MAPKAP1, WDFY2, TIPARP, PGLS, ARHGEF5, PEX11G, SMIM11, DNM1, EIF5A, TMEM115, QKI, NSMCE3, TMEM69, RPP38, ZNF711, NEMF, ESRRA, DPF2, SMG9, FAM222B, MCRIP2,
ELP2, RAB18, OCIAD1, C18orf54, PPP1CB, KDM8, SLC25A31, CFAP184, ZFYVE16, PPP2R3B, RHOA, NUP62, FIGN, SLC25A52, RAB12, SPO11, PSPC1, SEC24C, DECR2, ECSIT, SLC3A2, SFMBT1, KASH5, NOMO2, ASNSD1,
CDKN1C, UBTF, CEP250, COPG1, SYNGR4, CCSER1, SENP7, TAF1B, EMSY, TMEM255A, KCNK9, PPP1R10, SATB2, DNAJC28, CCDC92, FAHD1, CBX7, SUPT3H, CHCHD4, SMIM14, XPNPEP1, POMGNT2, PACRG, ARRDC1-AS1, MLH1,
FAM220A, RAE1, SPPL2B, GPBP1L1, ZC3H14, WDR4, SRSF1, IL4I1, GTF2A1, SS18L2, LRRC27, MAPT, NT5DC2, ZNF529, GMCL1, TUBB, NF1, MESP1, CFAP70, APBA1, PTPN23, TRAPPC5, TSEN2, CLASP1, KDM3A,
DCAF4L2, C1orf74, ART3, ZNF664, TRIM37, EIF3K, SYCE1, TOMM40, COX8C, PUS3, ZNF692, TMEM120B, DAD1, SNW1, CCDC102B, SLC2A11, SPRYD7, APBA3, ZNF26, ASXL2, SMPD4, YTHDF1, C1orf50, TASOR2, SUGP2,
CDC7, LARP7, AGAP1, FSD1L, EEF1AKMT1, CYSRT1, CXCR4, YWHAG, TSLIG3A, NOVA1, SENP2, PRPF6, IRF3, SAP18, PABIR3, CCSER2, TOP6BL, MED26, CEP104, RPS16, POLI, QPCTL, MARS2, ZNF567, SOCS4,
SORCS3, MS4A13, SNX12, PRDX4, TNK2, GPR180, RPS6KB1, ZFTRAF1, ACAP3, ZMYND10, YEATS4, MYPOP, MX1, PRMT2, KANK1, RHBDD3, DYNC2I1, ZNF10, CATSPERD, BAP1, EMC10, USP45, ZNF74, CRACDL, NDN,
HAUS3, CHD9, MRTFB, SDCCAG8, C6orf136, RBM12B, RANBP1, ATP7B, ZFR, RNF213, VCPIP1, TEAD3, MTHFSD, DYRK1B, MIB2, CLCN5, C10orf88, PPP2CA, HNRNPM, CTNNA2, HEMK2, ZNF527, SPDL1, RAPGEF6, SHMT2,
NCAN, ZNF524, AOPEP, RIMKLA, CTF1, SH3YL1, CDS2, FHOD1, ACP1, CIMIP6, CRAT, ERMARD, TENT2, POTEG, DSN1, RIOK2, BORCS8-MEF2B, FLNB, ALG5, USP48, TCEANC, GRB2, FBXO5, PFDN1, CBR1,
ASCC1, RAD54B, CALB2, MTPN, ZNF526, UNKL, ZBED4, NDUFA12, ABHD14B, ACAT2, HNRNPL, LETM1, SMC6, CTU1, REV1, BLVRB, CEP295, TAB1, SENP3, SRP54, TCF19, SELENOI, ZNF263, MAP3K11, PDXDC1,
AKT1S1, SCML1, CHAT, CCL15, MFSD11, STRN4, PHF21B, MST1, NDUFS7, GTF3C1, CRTC1, TFE3, IPO11, DIP2A, UQCC2, MAN1B1, CBX1, CLIP4, NPRL3, ULBP1, POLD1, ZNF30, PUDP, TFG, TAX1BP3,
CHMP1A, ZNF473, SMAD7, LINGO1, VPS28, TAB3, TDP2, UQCRC1, ZNF382, OPN3, UVSSA, KHDRBS1, PSMA6, SLC25A6, MT3, FAM124A, FAM219A, ERCC2, DOCK3, CAPNS1, SSH1, KIF5B, EIF5B, MAP3K14, MCF2L,
PLPPR1, AP3B1, TFAM, NRG3, PLEKHJ1, SMC4, RAB40B, SRD5A1, NXF1, LRP2, EID2B, RHEBL1, PHYHIPL, U2AF2, RAN, WNT7B, GIT1, ARL5A, C1orf35, WNT7A, WDR45, NBPF1, POTEH, MCOLN2, UQCRB,
AGPAT1, CTAG2, VARS2, BRD10, CDK11A, ENO1, BOC, TRAPPC9, LONP1, LRRC34, DFFB, NKTR, CDC42, TAF12, IQCE, TOMM7, UQCC5, ELOF1, CABLES2, RALBP1, TBC1D10B, ELAVL2, ANKRD13D, B3GALNT2, UBE2V1,
MTG1, TMEM187, GEMIN4, NBPF3, KHDRBS3, NOB1, MNX1, EEF2, POPDC1, IWS1, MAP4K1, AIFM1, MYO9A, DCUN1D2, CCDC181, TFDP1, SMARCA4, IFT27, EIF2D, TBC1D24, TXNDC11, ZNF84, FUT8, GJC1, DACT1,
ZDHHC17, PEX16, GLUD1, TMEM175, GPR19, UBE2J2, ELFN2, SDHA, TTLL12, PARP6, ZNF664-RFLNA, SIPA1L3, CDK11B, AP1M1, ZNF71, MXD3, TTR, DDIT3, TBC1D7, BCL7B, TRIM41, ZNF146, BCCIP, SEC24D, MIS18A,
ZNF329, RNF5, RNF139, NDRG3, DEDD2, BMPR2, SNURF, SART3, PCGF6, BRME1, MYH7B, ZC3H3, UPF1, PFKFB4, ZNF335, PRDM9, ZSCAN29, GATD3, HM13, DUSP14, TRPM7, NIPA1, DENND3, PARN, ZNF540,
SYP, ESF1, CDK10, HNRNPA2B1, LYAR, ILDR2, H2AC13, TRIT1, TXNL1, MTRFR, GMEB2, EFNA1, RAB3IP, MSL2, ZC3H8, CDT1, CRMP1, CHKB, CBR4, MAFG, NR1D1, CMC1, GLE1, VPS26B, CYTH1,
BANP, CCDC127, LIN37, HDHD3, MRPL45, TLCD1, NUP50, SLC46A1, PIGV, TRIM28, CDV3, MDC1, RAD21, GNPDA2, SMIM7, LCAT, TAPBPL, TOP1, MSH4, NCAPD3, TP53I11, MRPL36, PHF12, FUNDC1, TGIF1,
IPO9, BCL7C, CALN1, LRWD1, RABIF, MEX3B, SLC67A2, ARMC6, GINM1, SMAP1, RTL10, DAPK3, CHST12, OXSM, CNKSR2, DORIP1, RHOXF2, TIMM29, SDHAF4, MAPRE3, ING1, HSF1, H2AC11, HNRNPH1, RAB23,
EPB41, CLK1, TDRD5, TTC28, EXOC7, GK2, ZFP90, CCNT2, NUP85, PNPLA6, PSMC4, HSPBAP1, TXNDC9, SEC61G, PAPOLB, NDEL1, TSEN54, MTSS1, OPRL1, ZNF185, DIDO1, GRAMD4, CAPN3, ORC6, USP10,
NKD2, ARPC5, ITGB1BP1, C14orf119, MAGED2, PPP1R7, PI4K2B, SHC1, CTCFL, RBM19, B4GALT5, BSN, GPN3, RCAN3, HMMR, ENTPD6, FBXW11, XRCC5, SAMTOR, ZMAT5, PHF14, GNB1L, CRK, SPRY4, SOHLH1,
UIMC1, AZIN1, DNAJB6, SLC9D1, MOV10L1, PCNT, OSER1, SLC16A5, PARD6A, CAPZA2, SLC30A2, ZXDC, COX6A1, EIF2S2, NAPRT, ARHGEF25, RRP1, SCNN1D, LRBA, RNF32, SNX6, PTTG1IP, DRC11, STH, DMGDH,
NUDCD2, FBXO7, SCAF11, FOSB, SLC4A1AP, COG1, CPSF3, ING2, ATAD3B, CDRT15P3, MLLT1, RTN2, ZBTB44, GPR137, PAIP2, MAGED4, ZC4H2, CPSF4, IRGQ, TADA2B, NGLY1, CHD7, MRTO4, KIF6, ZNF559-ZNF177,
SF3A1, MBTD1, TENT4A, ZNF652, ZMAT2, SMG6, ZMYM4, SENP8, ATP5ME, CENPO, PAPOLA, LYPLAL1, POLR2J2, PDCD4, ZNF570, FIP1L1, RABGAP1, SLC6A6, MEGF8, PPAT, RNF24, SLC39A10, COX17, MED11, UHRF1,
RPL8, STIM2, ZNF770, SET, ZBTB14, USP37, SLC9A5, CPSF1, ENOPH1, CCDC93, SPEN, PCDH9, YIPF2, TBC1D5, SSX1, CCDC144NL, AXDND1, PABIR1, MAP2K7, PRR16, ARFGAP3, WDR35, RAB8A, VPS4B, MCM6,
PACS2, WDR43, MYRIP, UTP18, NBEA, LRRC24, N4BP1, DLGAP4, MYCBP, GRINA, RUSC1, DDX10, CFAP44, CCDC86, NUP107, DDX25, ACTN4, POLR2F, BAD, PAFAH1B1, PPP1R14A, NNAT, ZNF551, NDUFB11, SLCO5A1,
CC2D1B, RASSF4, POTEE, PSMD6, HNRNPA1, PINK1, RNF145, RPL10A, MECR, MKNK1, MGA, TTC9, XRCC6, MYBL1, RAB14, TP53BP2, UBAC2, STAG3, TPTE, C8G, BRD2, CDC34, SLC66A1, BLOC1S2, TWNK,
RPL36, ARPC1A, MAPKAPK5, HEATR5B, SLC12A6, DCAF8, PIGA, MTFP1, PHF7, MYL12A, DIPK2A, MZT2B, DYNLT2, RSPH14, CCNQ, C5orf24, FLYWCH1, ATRN, PIP5K1B, ZNF668, DAZAP1, PATL1, ZNF639, RNF167, ZCWPW1,
PTGER4, SFMBT2, SPAST, URI1, HACD3, POFUT2, ABITRAM, SAFB, ZFYVE27, CACNA1G, GRAMD2B, MBD6, MEI1, GTF2F1, UPF2, EIF2A, FCHO2, C8orf44-SGK3, ATG5, DAGLB, MAPDA, ARSK, TAOK2, POTEB, PPM1F,
SRSF2, ZNF607, HASPIN
